# embryonic organ development

Organism: Danio rerio
Source: Gene Ontology annotations
Aspect: biological process
Further genes annotated only to more specific terms: 429
Evidence codes: IBA biological aspect of ancestor; IEA electronic annotation; IMP mutant phenotype

Development, taking place during the embryonic phase, of a tissue or tissues that work together to perform a specific function or functions. Development pertains to the process whose specific outcome is the progression of a structure over time, from its formation to the mature structure. Organs are commonly observed as visibly distinct structures, but may also exist as loosely associated clusters of cells that work together to perform a specific function or functions.

Genes annotated directly (6):
- cox5ab (cytochrome c oxidase subunit 5Ab): acts upstream of or within, IMP PMID:17761683
- utp25 (UTP25 small subunit processor component): involved in, IMP PMID:27657329
- egr2b (early growth response 2b): acts upstream of or within, IMP PMID:21360790 | involved in, IEA
- dstyk (dual serine/threonine and tyrosine protein kinase): involved in, IMP PMID:23862974
- chaf1b (chromatin assembly factor 1, subunit B): acts upstream of or within, IMP PMID:18156805
- gtpbp3 (GTP binding protein 3, mitochondrial): acts upstream of or within, IMP PMID:27184967

Genes annotated directly: involved in, IEA (6):
egr1, jag1b, jag2a, notch1a, notch1b, notch2

Genes annotated directly: involved in, IBA (5):
- gata2b (GATA binding protein 2b)
- gata3 (GATA binding protein 3)
- pbx1b (pre-B-cell leukemia homeobox 1b)
- pbx2 (pre-B-cell leukemia homeobox 2)
- pbx3a (pre-B-cell leukemia homeobox 3a)

Identifier: GO:0048568
Synonyms: embryonic organogenesis
Parent terms: is a animal organ development; part of embryo development
Child terms with annotated genes: notochord development (51); embryonic camera-type eye development (42); embryonic heart tube development (119); embryonic hemopoiesis (65); embryonic organ morphogenesis (326); embryonic digestive tract development (6); hypochord development (2); embryonic liver development (5); embryonic brain development (2)
